MKN74
Homo sapiens, Harmonizome dataset CCLE Cell Line Gene CNV Profiles

A immortal human stomach-derived cell line cell that has the characteristics: Moderately differentiated adenocarcinoma. Once they were hypodiploids. Cell growth is slow. (Cell Line Ontology, CLO_0050798)

Set type: cell line
Association: gene-cell line associations by copy number variation of gene across cell lines
Measurement: copy number variation by microarray

High copy number (998):
GFOD3P, CCDC27, LRRC47, DFFB, LINC01346, SMIM1, NR2F2, C1orf174, MIR1469, TP73, WRAP73, CEP104, LINC01134, TPRG1L, PIWIL1, MIR551A, SNAP29, SERPIND1, MIR4540, MIR4475, MIR4476, CRKL, LRRC74BNL, THAP7, LZTR1,
THAP7-AS1, AIFM3, POM121L4P, TMEM191A, GABRD, PI4KA, SCARF2, KLHL22, ZNF74, MED15, FZD10, FZD10-AS1, LOC100190940, P2RX6, SLC7A4, P2RX6P, LINC01257, LRRC74B, SFSWAP, TMEM191B, PI4KAP1, RIMBP3, ARHGEF16, MEGF6, PRDM16,
RAN, STX2, MMP17, ADGRD1, PUS1, HMG20A, PEAK1, SCAMP2, FAM219B, MPI, COX5A, RPP25, MIR4251, PRDM16-DT, ACTRT2, LOC100129534, RER1, PEX10, DGCR8, TRMT2A, MIR3618, ZDHHC8, LOC388849, RANBP1, MIR1306,
LOC284865, LINC00896, RTN4R, MIR1286, DGCR6L, TMEM52, CALML6, SKI, FAAP20, MORN1, CYP1A1, LMAN1L, CYP1A2, ULK3, CPLX3, MIR4513, CSK, ANXA2P2, PTENP1, PRSS3, LRCOL1, P2RX2, PGAM5, PXMP2, POLE,
ANKLE2, RIMBP2, DDX51, NOC4L, MZT2A, MELK, CCIN, CLTA, GNE, RNF38, SNORA49, LOC100130238, ULK1, EP400P1, EP400, GALNT9, POM121L8P, UBAP1, SNORD121A, UBE2R2, FIRRE, HES5, PRXL2B, LOC115110, TTC34,
PLCH2, TNFRSF14, PANK4, MMEL1, PRKCZ, NADK, CFAP74, DCAF12, UBAP2, BCRP2, SLC15A4, MIR3612, GLT1D1, CHFR, GOLGA3, GLB1L2, TESK1, MIR4667, CD72, CIMIP2B, RUSC2, GLIPR2, CREB3, TLN1, TPM2,
CA9, MSMP, GBA2, RGP1, NPR2, SPAG8, FAM221B, HINT2, CCDC107, SIT1, RMRP, ARHGEF39, TMEM8B, TUBA3D, CPEB1, LOC283692, LOC338963, AP3B2, LOC283693, WHAMM, FSD2, SCARNA15, KIF24, NUDT2, MYORG,
TMEM191C, FBRSL1, ZNF10, PI4KAP2, LOC440117, LINC00943, LINC00944, ZNF268, LOC100128554, MIR4515, TM6SF1, PHF24, DNAJB5, MIR378C, SPATA31G1, SPATA31F2P, MLLT10P1, HRCT1, SPAAR, OR13J1, OR2S2, ATP8B5P, RECK, CLCC1, FAM219A,
ENHO, SPMIP6, DNAI1, RAMAC, GOLGA6L4, FRG1BP, FANCG, ATOSB, VCP, STOML2, PIGO, LOC440300, GOLGA2P7, LINC00939, BNC1, LINC02393, HIC2, C15orf40, BTBD1, ZNF605, ZNF140, GNB1, UNC13B, HDGFL3, AGBL1-AS1,
UBE2Q2P16, SH3GL3, CNTFR, CCL19, CCL27, IL11RA, CNTFR-AS1, CCL21, SIGMAR1, GALT, SPATA31F1, ARID3C, DCTN3, RPP25L, HNRNPCL2, LINC00923, MIR548AP, HDDC3, MAN2A2, FES, FURIN, UNC45A, RCCD1, PRC1-AS1, PRC1,
SV2B, ZNF26, PLPPR5, MIR9-3HG, LINC00928, RHCG, MIR9-3, VPS33B, BLM, EFL1P1, TMEM132B, LINC00052, PEX11A, PLIN1, MESP1, MESP2, WDR93, ACAD11, MIR5094, ANPEP, ARPIN, NPHP3-ACAD11, ARPIN-AP3S2, AP3S2, TICRR,
BID, BCL2L13, LTBP1, TMEM121B, SNX7, CHL1, HDHD5, HDHD5-AS1, ADA2, CECR3, RLBP1, FANCI, ABHD2, POLG, IL17RA, MRPS11, MRPL46, SLC71A1, LINC00507, SLC35A3, SASS6, AGL, ARRDC4, DET1, AEN,
MIR1179, MIR3529, MIR7-2, ISG20, SPATA8, DBT, MFGE8, ACAN, HAPLN3, MAPRE1, ATP6V1E1, DNAJC13, SLC2A5, SLC2A7, GOLGA6L5P, CA6, GYPB, KIF7, CRTC3, LMO4, LINC01140, HS2ST1, ZNF84, MIR3198-1, NTRK3-AS1,
ODF2L, CLCA2, BPIFA2, COL24A1, LRRC39, TRMT13, DNAJA1P5, OLFM3, MIR137, MIR2682, MIR137HG, BPIFB2, BPIFB6, GAB4, CECR2, BPIFB3, BPIFB4, IDH2, CLDN17, NGRN, LOC729987, MIR5698, PALMD, CECR7, PRAMEF10,
PRAMEF4, FLJ31662, MIR553, RTCA, GDPGP1, CIB1, SEMA4B, LETR1, LINC00924, TTLL13, SLCO3A1, CLCA4, NMB, LINC00933, WDR73, ZSCAN2, SCAND2P, CLCA1, SH3GLB1, TUBGCP5, CYFIP1, DNMT3B, SELENOF, FAM174B, LOC283683,
LINC01364, NTRK3, RGMA, GABARAPL3, HOMER2, BPIFA3, BPIFA1, HSFY1P1, BPIFA4P, PDE8A, ZNF710, C15orf32, ST8SIA2, LINC00930, ALPK3, GBP3, EXTL2, DPH5, S1PR1, SLC30A7, SLC28A1, H6PD, HSD17B13, BPIFB1, SPARCL1,
HSD17B11, NUDT9, SEC11A, ZNF592, LOC100129620, MIR4714, AGBL1, RWDD3, CLCA3P, NIPA1, UBE2Q2P1, NIPA2, F3, TLCD4, COMMD7, ZNF774, KLHL25, MIR1276, SPSB1, ALG14, SUN5, VCAM1, GPR88, LINC01349, LOC149950,
C20orf203, LOC100506384, EDN3, PLPPR4, PTBP2, GYPA, CDK5RAP1, FAM169BP, MIR3175, ABCD3, GCNT7, RTF2, FAM209B, FAM209A, AURKA, CASS4, CSTF1, PEX26, AAR2, PLAGL2, TSPYL3, POFUT1, PGPEP1L, MICAL3, SNTA1,
C1orf146, BTBD8, RPAP2, GLMN, EPHX4, BRDT, ENO1-AS1, ENO1, ZNF341, ASB9P1, LOC100507217, WHAMMP3, MIMS2, MIR4755, C20orf144, NECAB3, E2F1, ACTL10, GBP1, CBFA2T2, ATP9A, EIF2S2, LOC100129138, SALL4, GBP7,
GBP2, CNN3, LOC729970, GTF2B, RBMXL1, KYAT3, PKN2, GOLGA6L1, IQGAP1, KIF3B, SNORD21, RNPC3, NFATC2, MIR3194, CDC14A, PHACTR3, ZNF831, RALY, PPP1R3D, FAM217B, SYCP2, CCT8L2, TPTEP1, EPB41L1, NORAD,
CHMP4B, ROMO1, XKR3, MC3R, TUBA8, MIR648, TLCD4-RWDD3, SCAND1, TFAP2C, IGF1R, NUDT4B, LOC100131564, DR1, GFI1, NOL4L, ASXL1, EVI5, FLJ41941, KCNS2, TMEM132C, CHD2, LRRC8C-DT, LRRC8C, GEMIN8P4, LRRC8D,
ARHGAP29, GBP4, TMED5, CCDC18, NELFCD, SLMO2-ATP5E, PRELID3B, TUBB1, CTSZ, ATP5F1E, DPYD-AS1, SLC44A3, CNBD2, MIR760, GCLM, HCK, TM9SF4, RPL5, SNORA66, CCM2L, ABCA4, SPAG4, CPNE1, RBM12, ZFP64,
COL11A1, DLGAP4, FRRS1, GBP5, GBP1P1, GBP6, MTF2, LRRC8B, CBLN4, SLC25A18, FER1L4, LOC100129046, FNBP1L, DIPK1A, ERGIC3, GNAS, DEFB115, DEFB116, ZNF326, RAB22A, PXMP4, NFS1, OSR2, MCTP2, XKR7,
APCDD1L, APCDD1L-DT, RBM39, BCAR3, STK3, ANKRD62P1-PARP4P3, EIF6, SACK1C, MMP24, BARHL2, DEFB122, DEFB123, DEFB121, ZNF644, DEFB124, LINC00028, REM1, NPEPL1, STX16-NPEPL1, STX16, DNTTIP2, PDRG1, DEFB118, DEFB119, MIR296,
MIR298, GNAS-AS1, LOC649330, HNRNPCL1, HSP90B3P, CDC7, SELENOS, HFM1, LOC100507472, SNRPA1, GDF5, UQCC1, CEP250, VAPB, NIPAL2, VPS13B, MAP1LC3A, MIR644A, DYNLRB1, PROCR, EDEM2, HMGB3P1, MCTS2, TP53INP2, HM13-AS1,
MIR548O2, HM13, C20orf173, TTLL9, ACSS2, MYH7B, MIR499A, MIR499B, GSS, ID1, MIR3193, RBM38, DUSP15, FOXS1, MYLK2, PMEPA1, ADAMTSL3, MIR4532, ZBP1, PCK1, CTCFL, NCOA6, CIMIP1, ASIP, PHF20,
LRRK1, PIGU, PPP4R1L, MIR4756, TPX2, ALDH1A3, SYNM, LRRC28, TTC23, MIR4325, BMP7, TM2D3, SPO11, MTRNR2L3, COX4I2, LYSMD4, RAE1, BCL2L1, TGFBR3, DNM1P46, SUMO1P1, CHSY1, AHCY, GGT7, TRPC4AP,
ITCH, MEF2A, SLC25A1, CLTCL1, EFR3A, LINS1, ASB7, TMEM132D, PFDN4, ZFAT-AS1, OR4F15, TARS3, OR4F6, OC90, HHLA1, DGCR6, PCSK6, DOK5, MRPL40, C22orf39, UFD1, TSSK2, ESS2, GSC2, PRAMEF2,
DPYD, PRODH, DGCR11, HPYR1, CYP24A1, DGCR5, LOC642423, SPATA41, ZNF217, USP18, MIR30D, MIR30B, HIRA, LOC286094, ADAMTS17, ACTG1P4, DGCR2, CCN4, NDRG1, FAM74A3, SPATA31A3, ZFAT, RAB6D, KCNQ3, OR4F13P,
CERS3, LINC01120, AKAP13, ST3GAL1, AMY2B, DNAAF11, FAM168B, PLEKHB2, CLDN5, CDC45, ARHGEF4, ASAP1-IT1, LINC00895, GPR148, AMER3, KHDRBS3, CNTN6, TMEM71, SLA, MIR4268, CCDC74A, PHF20L1, RERE, LOC440910, POTEE,
ASAP1-IT2, MIR5194, LINC00865, LINC03124, TG, CDRT15P3, DNTT, OPALIN, ASAP1, TM9SF3, TLL2, INA, RPEL1, PCGF6, ITGAE, NT5C2, TNKS2, PPP1R3C, FGFBP3, BTAF1, LOC654342, NUDT9P1, MARK2P9, FLJ37201, KIF20B,
CYP26A1, CYP26C1, CYP2C8, CYP2C9, RPP30, CPEB3, MIR107, HHEX, CYP2C18, ANKRD1, PANK1, BLNK, CT83, MIR3157, LINC00502, SLC6A14, HTR7, MIR2053, ENTPD1, CC2D2B, CEP55, MARCHF5, LOC401010, PIK3AP1, RBP4,
PDE6C, PCGF5, EXOC6, SLC16A12, IFIT5, IFIT1, IFIT1B, KIF11, LGI1, CYP2C19, AGTR2, ZNF518A, XPNPEP1, ADD3-AS1, ADD3, ZCCHC12, MIR4682, C10orf88, ACSM6, CUZD1, LINC02915, PDLIM1, MYOF, NANOS1, TSHZ2,
GOLGA8IP, FANK1, PRLHR, ADCY8, INSYN2A, FAM24B, LOC399815, FAM24B-CUZD1, PRDX3, SFXN4, SNORA19, SLIT1-AS1, HECTD2, CYRIB, LCOR, HECTD2-AS1, FFAR4, MIR4681, EIF3A, FRA10AC1, LIPM, LIPJ, LIPN, LIPF, RNLS,
IFIT3, IFIT2, IDE, LIPA, NDUFB8, SEC31B, DOCK11, LONRF3, ENPP2, JMJD7, PLA2G4B, JMJD7-PLA2G4B, IKZF5, PSTK, NOLC1, PPRC1, FAM204A, C10orf90, FAM24A, ZRANB1, MIR4296, NOC3L, LIPK, UTP23, OAT,
PARD3B, CTBP2, SNORA12, MIR1287, CWF19L1, CNNM2, LOXL4, NKX1-2, FAM53B, LHPP, C10orf120, DMBT1L1, MCMBP, DENND10, TSLIG3B, SEC23IP, CACUL1, BNIP3, AARD, MIR4484, DHX32, BCCIP, PPP2R2D, RASGRP1, LINC02694,
SPRED1, CASC2, ADRA2A, CNNM1, MIR4678, GPAM, SMNDC1, RPL13AP6, STAMBPL1, GP1BB, SEPTIN5, SEPT5-GP1BB, MIR4679-1, MIR4679-2, RAB11FIP2, PDCD4-AS1, MIR4680, SHOC2, BBIP1, PDCD4, HELLS, FAS-AS1, FAS, ACTA2, RTL10,
AS3MT, CYP17A1, PIPSL, BORCS7-ASMT, BORCS7, SMC3, RBM20, ANKRD22, MXI1, TIAL1, TEX36-AS1, TEX36, RAD21, RAD21-AS1, MIR3610, RGS10, MKI67, NCBP3, EHD4, PLCE1-AS1, MAL2, HPS6, KCNIP2-AS1, KCNIP2, EIF3H,
MRPL42P5, OGA, FGF8, NPM3, MIR346, WNT8B, HIF1AN, RPUSD2, ALDH18A1, TCTN3, BUB3, HMX2, HMX3, WDR44, MIR1277, ACADSB, IL13RA1, CCN3, MGMT, MIR4310, MINPP1, MAPKBP1, NKX2-3, LDB1, CH25H,
MIR4784, SORBS1, KNSTRN, PITX3, ELOVL3, FRAT1, LOC150776, DUSP5, OPN4, DSCC1, BLOC1S2, PLA2G4D, CHUK, OLMALINC, SCD, CPN1, ERLIN1, GLUD1, R3HCC1L, ARHGAP19, SNCG, ADIRF, MMRN2

Low copy number (926):
SLC38A10, ZGRF1, SFMBT1, SYNPR, P2RX4, KDM4B, DPEP2, SYNPR-AS1, CARD6, ACOT9, UGT3A1, DPP9, DPP9-AS1, LOC441242, MIR4747, UHRF1, PLIN3, MIR7-3HG, MIR7-3, TICAM1, LRG1, TIPE1, MYDGF, PLIN4, U2SURP,
TMIGD2, EBI3, FSD1, SHD, MPND, ANKRD24, CREB3L3, SIRT6, STAP2, SH3GL1, MIR4746, RGS19, TCEA2, LKAAEAR1, SOX18, C20orf204, NPBWR2, PSMA7, SLCO4A1-AS1, MRGBP, PPDPF, OGFR, SLCO4A1, SRMS, FNDC11,
PTK6, COL9A3, MIR941-4, MIR941-3, MIR941-2, MIR941-1, TCFL5, DPH3P1, MIR133A2, PRPF6, UCKL1, MIR647, UCKL1-AS1, MIR1914, ZNF512B, SAMD10, HELZ2, ABHD16B, TPD52L2, MIR1257, HRH3, ZGPAT, TNFRSF6B, STMN3, MIR4758,
RTEL1, RTEL1-TNFRSF6B, MIR4533, MIR646HG, SLC2A4RG, CABLES2, RBBP8NL, RPS21, LIME1, ADRM1, OPRL1, CDH26, LAMA5, NDUFA11, CAPS, VMAC, NRTN, LOC100128568, RANBP3, PCMTD2, RFX2, MYO5B, PRR22, ZNRF4, CATSPERD,
MICOS13, RPL36, HSD11B1L, MLLT10, LONP1, SAFB2, OSBPL2, TINCR, TLE6, DNAJC5, PLEKHJ1, MIR1227, LMNB2, TIMM13, LSM7, AMH, MIR4321, SPPL2B, OAZ1, LINGO3, PEAK3, JSRP1, MIR4326, ARFGAP1, COL20A1,
EEF1A2, FLJ16779, MIR124-3, LINC00029, LINC01056, CHRNA4, NKAIN4, MIR3196, YTHDF1, BIRC7, BHLHE23, GID8, SLC17A9, LOC63930, MAP2K2, CACTIN, TBXA2R, CACTIN-AS1, DOHH, GIPC3, S1PR4, GNA15, NCLN, TEKTIP1, HMG20B,
MFSD12, DAPK3, MIR637, PIP5K1C, TJP3, SMIM24, MRPL54, APBA3, MATK, RAX2, NMRK2, CELF5, SLC39A5, SMARCC2, RNF41, NABP2, CS, COQ10A, SLC14A2, LSM14B, MTG2, CSRP1, ATP8B1, BIN3, ARFRP1,
CA10, ARRDC5, SEMA6B, YJU2, CHAF1A, LINC00659, DUS3L, PTPRS, MIR4474, PRSS45P, ZNF556, ZNF554, ZNF555, DIRAS1, SGTA, SLC39A3, GADD45B, ZNF57, ZNF77, TLE5, SF3A2, TMPRSS9, IZUMO4, DIDO1, KCNQ2,
MAN1A1, FZR1, ZBTB7A, ZFR2, ATCAY, LOC400558, CDH15, SLC22A31, SPATA2L, SPATA33, VPS9D1, ZNF276, VPS9D1-AS1, CHMP1A, CDK10, DPEP1, ANKRD52, SERPINB8, ACSF3, EFNA2, FAM174C, GAMT, DAZAP1, MOB3A, RPS15,
PCSK4, ADAMTSL5, REEP6, C19orf25, MEX3D, MBD3, APC2, SCAMP4, ADAT3, MKNK2, BTBD2, CSNK1G2-AS1, SLC39A11, FAT2, CCAR2, SYNE1, PLIN5, CRMA, MIR1-1, HDGFL2, FUT6, PLXNA4, OR4C11, THOP1, CNN2,
ARHGAP45, AP3D1, ABCA7, SNORD37, EEF2, PIAS4, MISP, MIR4745, PALM, AZU1, TMEM259, R3HDM4, GRIN3B, WDR18, PLPPR3, MIR3187, PTBP1, CYBA, IL17C, MVD, MIR5189, ZFPM1, SNAI3, LARGE1, LINC00304,
CCK, SNORD68, POLRMT, HCN2, FGF22, RNF126, HIGD1A, BSG, FANCA, KRABD1, CYP8B1, SH3GL2, OR13C3, OR13C8, ATP5F1D, MIDN, CIRBP-AS1, NDUFS7, UQCR11, PLK5, POMGNT2, CSNK1G2, SNRK-AS1, SNRK, PABPN1L,
TRAPPC2L, MIR1-1HG, GATA5, SS18L1, GNA11, FUT3, SAFB, SPICE1, MIR4446, NAA50, USF3, SIDT1, ATP6V1A, DOT1L, POLR2E, ELANE, CFD, PRTN3, MED16, ZNF469, ZNF778, GZMM, CDC34, SPG7, TPGS1,
CIMAP1D, SS18L2, ZBTB47, ACKR2, NKTR, KLHL40, CCDC13, CCDC13-AS1, ZNF662, MADCAM1, APRT, CDT1, MIR4308, CABLES1, MUM1, CIRBP, ABHD5, CLEC3B, CDCP1, TCAIM, EXOSC7, ZNF445, ABHD17A, ZNF197, ZNF660,
ZNF35, XCR1, ZNF502, ZNF501, KIAA1143, TMEM158, ZKSCAN7, CCR9, CXCR6, LZTFL1, KLF16, GASK1A, PAG1, RP1L1, FUT5, KIT, ITGA2, TUBB3, MC1R, CENPBD1P, TCF25, GPX4, DEF8, SPIRE2, LYZL4,
KISS1R, CA5A, SNAI3-AS1, ZC3H18, PRSS57, SEC22C, C2CD4C, CPNE7, JPH3, GCH1, NFIC, B3GALT2, KSR1, CCR1, CBARP, HAR1A, HAR1B, MIR138-1, MIR564, TMEM42, LARS2-AS1, TGM4, LIMD1, LIMD1-AS1, SLC6A20,
KIF15, SACM1L, MIR1909, LOC100288123, REXO1, PRDM7, UBXN6, ALS2CL, PRSS50, LOC100132146, MYT1, PRSS46P, A2ML1, TCF3, LOC100287036, OR7E14P, TLE2, AFG3L1P, CEP15, FEZF2, ARID3A, SLC7A5, RNF166, FSTL3, HHATL,
WNT5A, LRRC2, CCR2, CCR3, CCR5, CCRL2, CRIPTO, TOPAZ1, ZDHHC3, CACNA2D3, CDH10, PTH1R, PRSS42P, TMIE, COLEC12, URAHP, GAS8-AS1, DRC4, SEPTIN14P20, RPS13, USP32P1, FUT2BP, SNX27, PTPRG-AS1, RFT1,
NTSR1, KLHDC4, PLPP2, CXADRP3, ESRG, GALNS, TAF4, MIR3938, MIR3156-2, LRTM1, NALCN, RTP3, ERC2-IT1, ZCWPW2, NRADDP, CCDC12, OSBPL6, COL18A1, SHROOM4, MYL3, ANO10, ANKRD20A5P, MANSC4, MRPS35, REP15,
IL17RB, NBEAL2, PRKCD, CYP4F35P, DCP1A, DENND6A, ARHGEF3-AS1, TASOR, ASB14, ARF4, APPL1, PDHB, KCTD6, RPP14, ACOX2, FAM107A, CAMP, MIR4443, CDC25A, SPINK8, NME6, TREX1, ZNF589, TMA7, CCDC51,
PLXNB1, ATRIP, SPMAP2, POTEC, CACNA2D3-AS1, APEH, MST1, CDHR4, RNF123, AMIGO3, GMPPB, INKA1, MIR5193, UBA7, MST1R, MON1A, CAMKV, CEP76, RBM15B, MANF, CIDEA, AFG3L2, TUBB6, PTPN2, PSMG2,
VAPA, NAPG, CBFA2T3, CHMP1B, TRAIP, PTHLH, FNDC10, MIB2, KIF9, MIR429, MIR200A, MIR200B, B3GALT6, C1QTNF12, LARS2, GRAMD1C, BSN-DT, BSN, PARP3, PCBP4, ABHD14A, GPR62, RRP9, RPL29, ACY1,
ABHD14B, MIR4526, IQCF5, IQCF1, ABHD14A-ACY1, IQCF2, DBNDD1, ONECUT3, LINC00696, POC1A, TWSG1, RALBP1, NDUFV2, MIRLET7G, ALAS1, TLR9, PPM1M, TWF2, RCL1, STIMATE-MUSTN1, STIMATE, MUSTN1, LINC00698, PTPN23, KLHL18,
CSPG5, DNASE1L3, PI4K2B, SEPSECS-DT, TAS1R3, PDE12, CPTP, SLMAP, DVL1, MXRA8, INTS11, PUSL1, SCNN1D, ACAP3, PXK, RAB12, UCN2, SHISA5, MIR4793, IP6K2, HS3ST4, GRM2, IQCF3, IQCF4P, IQCF6,
SSU72, SIPA1L3, TMEM240, ATAD3A, RBM5, RBM5-AS1, NAA80, IFRD2, HYAL3, IP6K1, GNAI2, LSMEM2, SEMA3B, SPIRE1, DCAF1, PRELID3A, SEH1L, TXNDC2, RAD54L2, PPP4R1, LTF, LINC01342, KLHL17, HES4, PLEKHN1,
PERM1, DALRD3, IMPDH2, WDR6, NDUFAF3, MIR425, MIR191, ISG15, MPPE1, P4HTM, NOC2L, KLHL42, TNFRSF18, SAMD11, TTLL10, UBE2J2, SETD2, SOX5, SLC25A20, FAM3D, PRKAR2A, GMEB2, MIR5190, LDLRAD4-AS1, SNORD19B,
SNORD19, NEK4, SNORD69, SPCS1, CHDH, MIR4741, RBBP8, ELP6, HESX1, DNAH12, CCNL2, LOC148413, MRPL20, AURKAIP1, TMEM278, ANKRD65, VWA1, FBXW12, SLC26A6, TMEM89, CELSR3, MIR711, COL7A1, UQCRC1, MIER2,
MC2R, MIR1226, ZNF519, TKT, MC5R, CCDC91, VIPR1, RPL13, CEP192, MTCL1, ABHD6, SLC38A3, GNAT1, SEMA3F, TMEM115, ZMYND10, CYB561D2, NPRL2, HYAL2, TUSC2, RASSF1, SNTN, PLEKHA7, ITIH4, QARS,
GNAL, LOC100130417, KIF9-AS1, CFAP20DC, SDF4, TNFRSF4, CIMIP7, ARIH2OS, ARIH2, NDC80, PRICKLE2-AS3, NICN1, PRICKLE2-AS2, PSMD6-AS2, PSMD6, LINC00994, PRICKLE2-AS1, AMT, TCTA, GPX1, IHO1, SRGAP3, DUSP7, LINC00470, ADCYAP1,
TYMS, CLUL1, TYMSOS, CETN1, DAG1, FUT2, LRRC30, ANKRD12, ATP8B3, GLYCTK, MIR135A1, ITIH1, GLT8D1, GNL3, TNNC1, SEMA3G, UQCC5, NT5DC2, NISCH, STAB1, FYCO1, MIR4787, C3orf18, HEMK1, JAZF1,
SPATA12, ATAD3C, ATAD3B, MIMS1, CISH, DHX30, PFKFB4, APCDD1, TEX264, ANKRD30B, HYAL1, STK11, RBM6, METTL4, SOX2-OT, SMCHD1, SMARCC1, USP19, CCDC71, KLHDC8B, LAMB2P1, LAMB2, QRICH1, LOC100192426, FAM41C,
CBX3P2, NXN, THOC7, C3orf49, C3orf62, MIR4271, PRICKLE2, YES1, LOC146481, LINC00668, WDR82, RNMT, MAPKAPK3, MYL12B, NCKIPSD, LINC00526, IL17RD, DLGAP1-AS1, SBNO2, BANP, USP4, ARHGAP28, FLNB, ITIH3, DNAH1,
RAB31, RMC1, NPC1, MYL12A, LPIN2, LOC727896, MIR3976, TMEM200C, PIEZO2, AKAIN1, DLGAP1-AS3, CDH4, PPFIBP1, TGIF1, COMMD3, SPAG6, LOC100499489, EBLN1, LOC100130992, BMI1, COMMD3-BMI1, MIR4317, DSCAM, LINC00667, CABYR,
PLGRKT, ZBTB14, ANKRD29, BAP1, PBRM1, CRPPA, CACNA2D2, MYOM1, PHF7, RIOK3, C10orf67, PTF1A, OTUD1, CCDC66, DLGAP1-AS5, SHC2, TTC39C, DNAJC1, MIR320C2, EPB41L3, MAGI1-AS1, OR4S2, OR4C6, OR4P4, USP14,
THOC1, LAMA3, EMILIN2, RNF223, AGRN, MAP4, LINC00115, RHOA, ZBTB46, MIR603, ADAMTS9-AS2, MLLT3, D21S2088E, MSRB2, IMPACT, HRH4, MIR4722, POTED, OSBPL1A, LINC00317, LINC00308, ATXN7, LAMA1, PART1, ROCK1P1,
ENOSF1, CPNE4, GSTT4, C1orf159, SS18, PSMA8, SLC35E2B, MMP23B, CADPS, LOC401134, LINC01128, DOCK3, MIR3156-3, C18orf61, LMTK1, LINC00320, DAZ1, DMXL1, SMCO2, CTU2, MMP23A, GRIK2, CYP4F30P, LOC729950, SLC35D4,
TAF4B, CFC1, MIR3976HG, PIEZO1, ABCA13, LDLRAD4, ARHGEF3, ARMC3, FRMD4A, MIR1915HG, MIR1915, SKIDA1, TRAK1, JAK1, RPH3AL, KCTD1, BTG3, C21orf91-OT1, LINC03147, MIRLET7C, MIR125B2, MIR99A, C21orf91, EPB41L2, LINC01549,
CXADR
